Organism: Gallus gallus
Source: Gene Ontology annotations
Aspect: biological process
Evidence codes: IEA electronic annotation

Genes annotated directly: involved in, IEA (6):
HOXA1, HTR1A, HTR1B, HTR1D, HTR2B, RELN

Further genes annotated to more specific terms (26):
ADA, ADRB1, AGRP, CFAP20, DRD2, FAM237A, FXR1, GHRL, GNAI1, GPR171, GRP, HCRTR2, LEPR, LOC107052576, LOC121111891, MC3R, MC4R, MTOR, NPY2R, NR1D1, NR4A3, PCK1, PER3, PMCH, STRA6,
VPS35

GO term: regulation of behavior
Any process that modulates the frequency, rate or extent of behavior, the internally coordinated responses (actions or inactions) of whole living organisms (individuals or groups) to internal or external stimuli.
Identifier: GO:0050795
Synonyms: regulation of behaviour
Parent terms: is a regulation of multicellular organismal process
Regulates: regulates behavior
Child terms with annotated genes: regulation of circadian sleep/wake cycle (7); positive regulation of behavior (8); negative regulation of behavior (2); regulation of feeding behavior (14); regulation of locomotion involved in locomotory behavior (1); regulation of locomotor rhythm (1); regulation of behavioral fear response (2)
